Organism: Mus musculus
Source: miEAA, miRTarBase mature

microRNAs (2):
mmu-miR-15a-5p, mmu-miR-758-3p

microRNA set: Glud1
